Gene list: PMC8144624-41598 2021 90212 MOESM7 ESM.xlsx-apla04622 RIGI LPS-Gene ID KEGG IRF6
Species: Homo sapiens
Database: Enrichr library Rummagene transcription factors
Study: PMC8144624
Set type: gene sets mined from supplementary tables of open-access papers
Resource: https://rummagene.com/

Genes (36):
- ATG12 (autophagy related 12)
- ATG5 (autophagy related 5)
- AZI2 (5-azacytidine induced 2)
- CASP8 (caspase 8)
- CHUK (component of inhibitor of nuclear factor kappa B kinase complex)
- CYLD (CYLD lysine 63 deubiquitinase)
- DHX58 (DExH-box helicase 58)
- FADD (Fas associated via death domain)
- IFIH1 (interferon induced with helicase C domain 1)
- IKBKB (inhibitor of nuclear factor kappa B kinase subunit beta)
- IKBKE (inhibitor of nuclear factor kappa B kinase subunit epsilon)
- IRF7 (interferon regulatory factor 7)
- ISG15 (ISG15 ubiquitin like modifier)
- MAP3K1 (mitogen-activated protein kinase kinase kinase 1)
- MAP3K7 (mitogen-activated protein kinase kinase kinase 7)
- MAPK11 (mitogen-activated protein kinase 11)
- MAPK12 (mitogen-activated protein kinase 12)
- MAPK13 (mitogen-activated protein kinase 13)
- MAPK14 (mitogen-activated protein kinase 14)
- MAPK8 (mitogen-activated protein kinase 8)
- MAPK9 (mitogen-activated protein kinase 9)
- NFKB1 (nuclear factor kappa B subunit 1)
- NFKBIA (NFKB inhibitor alpha)
- NLRX1 (NLR family member X1)
- OTUD5 (OTU deubiquitinase 5)
- PIN1 (peptidylprolyl cis/trans isomerase, NIMA-interacting 1)
- RIPK1 (receptor interacting serine/threonine kinase 1)
- SIKE1 (suppressor of IKBKE 1)
- TANK (TRAF family member associated NFKB activator)
- TBK1 (TANK binding kinase 1)
- TKFC (triokinase and FMN cyclase)
- TRADD (TNFRSF1A associated via death domain)
- TRAF2 (TNF receptor associated factor 2)
- TRAF3 (TNF receptor associated factor 3)
- TRAF6 (TNF receptor associated factor 6)
- TRIM25 (tripartite motif containing 25)
